Organism: Homo sapiens
Source: LncTarD

Negatively regulated targets (1):
- NLRP3 (NLR family pyrin domain containing 3): Pancreatic cancer, transcriptional regulation, cancer progression(-);epithelial to mesenchymal transition(+);cell invasion(-); PMID 29386037

Regulator (lncRNA or gene): XLOC_000647 (ZNF496 divergent transcript)
